GO term: mitotic actomyosin contractile ring assembly
Species: Drosophila melanogaster
Database: Gene Ontology annotations
Description: Any actomyosin contractile ring assembly that is involved in mitotic cytokinesis.
Identifier: GO:1903475
Synonyms: actomyosin contractile ring assembly involved in cytokinesis after mitosis; contractile ring assembly involved in mitotic cytokinesis; cytokinesis, actomyosin contractile ring assembly involved in mitotic cytokinesis
Parent terms: is a actomyosin contractile ring assembly; is a assembly of actomyosin apparatus involved in mitotic cytokinesis
Aspect: biological process
Evidence codes: IMP mutant phenotype

Genes annotated directly (3):
- pbl (pebble): involved in, IMP PMID:10485851
- Rho1 (Rho1): involved in, IMP PMID:10485851
- shi (shibire): involved in, IMP PMID:25661871
